Set: DNA metabolic process (GO:0006259)
Species: Drosophila melanogaster
Database: FlyEnrichr library GO Biological Process GeneRIF Predicted zscore
Set type: genes predicted for the term from their co-expression with genes already linked to it

Genes (10):
tara, Lam, Src42A, kuz, Wnt5, Pabp2, robo1, Vang, ptc, Akap200
